# TIF4631

Organism: Saccharomyces cerevisiae
Source: YeastEnrichr library PPI Hubs BioGRID 2018
Set type: interaction partners of the named gene

Genes (331):
ACL4, ADE13, AIM4, ALD3, ALD5, APA1, APM3, ARC1, ARC35, ARG4, ARK1, ARO8, ARO9, ARP2, ARP3, ARP9, ASC1, ASP1, ATG34, ATP1, BCD1, BCP1, BFR1, BIO3, BIO4,
BMH1, BRE5, CAM1, CAP1, CBC2, CBF5, CBK1, CCC1, CCL1, CCT2, CCT3, CCT8, CDC10, CDC11, CDC28, CDC33, CDC34, CDC48, CDH1, CHK1, CKA1, CMR1, COP1, COQ6, COR1,
CPA1, CPR8, CTT1, CYS4, DBP2, DCP1, DED1, DEG1, DHH1, DIM1, DLD3, DMA1, DPB11, DSN1, DYS1, EAF1, EAP1, ELP4, EMC2, EMI2, ERG11, ERG20, ERG26, ESP1, ETT1,
FAA4, FAB1, FAP7, FBP26, FIN1, FKS1, FRD1, FSH3, GAR1, GBP2, GCD7, GCG1, GCS1, GFA1, GIS2, GLR1, GND1, GUA1, GUS1, GVP36, HEK2, HEM1, HHF1, HHF2, HHT1,
HHT2, HSP104, HSP26, HSP42, HTZ1, HXK1, HXK2, IAT4, IBD2, IDH2, ILV6, IMD3, IML1, IMP2, IMP4, KAP123, KSP1, LAP3, LEU1, LHP1, LIA1, LIP5, LOA1, LPD1, LSC1,
LSM1, LSM4, LST8, LUC7, LYS12, LYS21, MAG1, MAG2, MAP1, MAS1, MCM4, MDH1, MET5, MEU1, MIC12, MKT1, MMS22, MOD5, MRN1, MRP1, MRP7, MRPL11, MRPS5, MSL5, MTF2,
MTH1, MUD1, MUD2, MYO5, NAB6, NAF1, NAM7, NAM8, NAM9, NCS2, NCS6, NDE1, NMD3, NOP1, NOP13, NOP6, NPL3, ODC2, OLA1, ORA1, OTU2, PAA1, PAB1, PBP1, PBP2,
PEP4, PFK1, PMI40, PMP1, POL2, PRE10, PRE2, PRE8, PRE9, PRI1, PRP11, PRS1, PRS3, PRS5, PRT1, PTK2, PUB1, PUF2, PUP1, PUP2, PUS7, RBG1, RFA2, RHO1, RIO2,
RIP1, RIT1, RIX7, RMT2, RNQ1, RNR2, RNR4, RPA135, RPB2, RPB3, RPC40, RPG1, RPL10, RPL16A, RPL16B, RPL23A, RPL27A, RPL30, RPL31A, RPL8B, RPL9A, RPN10, RPN11, RPN3, RPO21,
RPS0A, RPS10B, RPS12, RPS13, RPS1B, RPS2, RPS22A, RPS26A, RPS4A, RPT1, RPT4, RPT5, RRP43, RSM23, RTC1, RTC3, RVB2, SAM1, SAM2, SAR1, SBP1, SCD6, SCL1, SCP1, SCP160,
SDD4, SEC4, SEC53, SEH1, SES1, SGN1, SHS1, SLF1, SMB1, SMU2, SNP1, SNU71, SPE3, SPT2, SPT7, SRM1, SRO9, SSA3, SSB2, SSC1, SST2, SSZ1, STE11, STO1, SUI1,
SUI2, SUS1, SYT1, TAE1, TCP1, TDH1, TEF1, TIF1, TIF2, TIF3, TIF4631, TIF4632, TIF5, TIF6, TMA108, TMA46, TOM1, TOM40, TOP1, TPK3, TPS1, TPT1, TSA1, TSR1, TUB1,
TUB3, TYS1, UBA4, UBP3, UBP8, UGP1, URA3, URA6, URN1, UTP15, UTP7, VAS1, VMA2, VPS4, WBP1, WHI3, WRS1, XPT1, XRN1, YBL005W-A, YBL100W-B, YBL113C, YDL086W, YDL124W, YEF3,
YHB1, YKL033W-A, YPL245W, YRA1, YVH1, ZUO1
